Organism: Homo sapiens
Source: Harmonizome dataset GO Biological Process Annotations 2015
Set type: biological process

Genes (21):
- FGF13 (fibroblast growth factor 13)
- BMERB1 (bMERB domain containing 1)
- CLASP2 (cytoplasmic linker associated protein 2)
- MAP6D1 (MAP6 domain containing 1)
- CLASP1 (cytoplasmic linker associated protein 1)
- ARHGEF2 (Rho/Rac guanine nucleotide exchange factor 2)
- KATNB1 (katanin regulatory subunit B1)
- CCNB1 (cyclin B1)
- MID1 (midline 1)
- HDAC6 (histone deacetylase 6)
- MID1IP1 (MID1 interacting protein 1)
- CKAP2 (cytoskeleton associated protein 2)
- CIB1 (calcium and integrin binding 1)
- STMN2 (stathmin 2)
- APC (APC regulator of Wnt signaling pathway)
- SBDS (SBDS ribosome maturation factor)
- SPECC1L (sperm antigen with calponin homology and coiled-coil domains 1 like)
- AURKB (aurora kinase B)
- AURKA (aurora kinase A)
- EML4 (EMAP like 4)
- TRIM54 (tripartite motif containing 54)

Gene set: negative regulation of microtubule depolymerization
Any process that stops, prevents, or reduces the frequency, rate or extent of microtubule depolymerization; prevention of depolymerization of a microtubule can result from binding by 'capping' at the plus end (e.g. by interaction with another cellular protein of structure) or by exposing microtubules to a stabilizing drug such as taxol. (Gene Ontology, GO_0007026)
Link: http://amigo.geneontology.org/amigo/term/GO:0007026
